microRNA set: GO0031519 pcg protein complex
Species: Homo sapiens
Database: miEAA, miRWalk GO mature

microRNAs (75):
hsa-let-7a-5p, hsa-let-7b-5p, hsa-let-7c-5p, hsa-let-7d-5p, hsa-let-7f-5p, hsa-let-7g-5p, hsa-miR-1-3p, hsa-miR-101-3p, hsa-miR-103a-3p, hsa-miR-106b-3p, hsa-miR-10a-5p, hsa-miR-10b-5p, hsa-miR-1229-3p, hsa-miR-124-3p, hsa-miR-125b-5p, hsa-miR-128-3p, hsa-miR-1301-3p, hsa-miR-151a-5p, hsa-miR-155-5p, hsa-miR-15a-5p, hsa-miR-15b-5p, hsa-miR-16-5p, hsa-miR-17-5p, hsa-miR-181b-5p, hsa-miR-182-5p,
hsa-miR-183-5p, hsa-miR-186-5p, hsa-miR-191-5p, hsa-miR-192-5p, hsa-miR-194-5p, hsa-miR-196a-5p, hsa-miR-200b-3p, hsa-miR-200c-3p, hsa-miR-20a-5p, hsa-miR-215-5p, hsa-miR-216b-5p, hsa-miR-218-5p, hsa-miR-22-3p, hsa-miR-221-3p, hsa-miR-222-3p, hsa-miR-24-3p, hsa-miR-26b-5p, hsa-miR-27a-3p, hsa-miR-296-3p, hsa-miR-302b-3p, hsa-miR-31-5p, hsa-miR-320a-3p, hsa-miR-324-3p, hsa-miR-328-3p, hsa-miR-331-3p,
hsa-miR-335-5p, hsa-miR-337-3p, hsa-miR-33a-5p, hsa-miR-340-5p, hsa-miR-346, hsa-miR-34a-5p, hsa-miR-373-3p, hsa-miR-375-3p, hsa-miR-421, hsa-miR-423-3p, hsa-miR-425-5p, hsa-miR-484, hsa-miR-598-3p, hsa-miR-615-3p, hsa-miR-652-3p, hsa-miR-7-5p, hsa-miR-708-5p, hsa-miR-744-5p, hsa-miR-760, hsa-miR-766-3p, hsa-miR-769-3p, hsa-miR-769-5p, hsa-miR-874-3p, hsa-miR-92a-3p, hsa-miR-93-5p
